Organism: Mus musculus
Source: Mouse Genome Informatics, Mammalian Phenotype annotations of single-gene genotypes

Genes whose perturbation gives this phenotype (16):
- Clec11a (C-type lectin domain family 11, member a): Clec11a<em1Sjm>/Clec11a<em1Sjm> PMID:27976999
- Vcp (valosin containing protein): Vcp<tm1Itl>/Vcp<+> PMID:20957154
- Cldn18 (claudin 18): Cldn18<tm1Lex>/Cldn18<tm1Lex> PMID:23299504
- Fig4 (FIG4 phosphoinositide 5-phosphatase): Fig4<plt1>/Fig4<plt1> PMID:23623387
- P3h4 (prolyl 3-hydroxylase family member 4 (non-enzymatic)): P3h4<tm1.2Rmr>/P3h4<tm1.2Rmr> PMID:27119146
- Notch3 (notch 3): Notch3<em1Ecan>/Notch3<+> PMID:30042232
- Notch2 (notch 2): Notch2<tm1.1Ecan>/Notch2<+> PMID:26627824; Notch2<tm2.2Ecan>/Notch2<+> PMID:28592489
- Wwox (WW domain-containing oxidoreductase): Wwox<tm2.1Ria>/Wwox<tm2.1Ria> PMID:23254685
- Mecom (MDS1 and EVI1 complex locus): Mecom<tm1Aspe>/Mecom<tm1Aspe> PMID:24316420
- Tmem119 (transmembrane protein 119): Tmem119<tm1Tfur>/Tmem119<tm1Tfur> PMID:22416756
- Abcb4 (ATP-binding cassette, sub-family B member 4): Abcb4<tm1Bor>/Abcb4<tm1Bor> PMID:23545228
- Mir185 (microRNA 185): Mir185<em1Smoc>/Mir185<em1Smoc> PMID:30787286
- Zbtb40 (zinc finger and BTB domain containing 40): Zbtb40<em1Clab>/Zbtb40<em1Clab> PMID:32497039
- Chsy1 (chondroitin sulfate synthase 1): Chsy1<tm1Lex>/Chsy1<tm1Lex>
- Suco (SUN domain containing ossification factor): Suco<Gt(KST050)Byg>/Suco<Gt(KST050)Byg> PMID:20440000
- Ank (progressive ankylosis): Ank<tm1.1Kng>/Ank<tm1.1Kng> PMID:17186460

Phenotype: decreased trabecular bone connectivity density
reduction in the extent of attachments between trabeculae; it may be expressed in ratios of nodes to free ends, trabecular bone pattern factor, and related measures
Identifier: MP:0010933
Synonyms: decreased trabecular bone interconnectivity index; reduced trabecular bone connectivity density; reduced trabecular bone interconnectivity index
Parent terms: is a abnormal trabecular bone connectivity density
